Organism: Homo sapiens
Source: Harmonizome dataset CTD Gene-Disease Associations
Set type: disease
Association: gene-disease associations by manual literature curation
Measurement: association by literature curation

Genes (605):
NOS2, MYO5B, PPIF, SGO1, DDIT3, IL1B, CCL2, TNF, EDN1, TGFB1, MPO, IL6, BAX, MMP2, ICAM1, BCL2, AGT, IL10, PTGS2, CASP3, RELA, IFNG, SOD1, COL1A1, VCAM1,
VEGFA, CAT, CXCL8, NPPA, CASP8, ACE, NFKB1, GSK3B, TIMP1, CASP9, JUN, COL3A1, FAS, IL1A, CXCL1, AKT1, MYC, TP53, HMOX1, REN, CCL3, IL4, MMP9, CYCS, ALB,
PCNA, MAPK3, SERPINE1, PPARG, FASLG, IL2, FOS, TIMP2, CCND1, NOS3, PLA2G4A, GCLM, KNG1, MAPK1, MYH7, CCN2, PLAT, BCL2L1, SNCA, F3, LEP, SOD2, TAC1, NFE2L2, LOX,
PTGS1, F2, BNIP3, NFKBIA, CYBA, CALCA, CDKN1A, NPPB, ABCC1, CCL5, IL5, STAT1, CTNNB1, GSN, DUSP1, EGFR, UCP2, ACTA2, TNFRSF10B, AVP, TJP1, ABCC4, GSTM1, CDK2, HSPD1,
CSF2, FN1, EGR1, TNFRSF1A, GPX2, SLC22A7, NGF, THBD, AGTR1, TLR4, ANXA1, LTF, PARP1, PPARA, EDNRB, TGFB2, TFRC, XIAP, CRYAB, ATP1A1, ODC1, SFRP2, NR3C1, NQO1, CITED2,
CXCL10, CD14, CD44, CTSD, BID, MMP14, ATP7A, APP, MYH6, HIF1A, NOS1, ABCB11, NR4A1, MAPK14, CYP1A1, S100A9, SPARC, IGFBP3, SELP, PPP3CA, ACTA1, CYP2C9, CALR, PRKCA, ABCB1,
POMC, PRKCB, TIMP3, S100A8, IGF1, SLC22A9, EPO, PTK2, THBS1, CYBB, IL18, SPP1, CLU, FGF2, BIRC5, COL4A1, IL1RN, GPX3, GADD45A, MAP2K6, CYP1A2, CDKN1B, ADIPOQ, MAPK8, NCF1,
ABCG2, CXCR4, HSPB1, TNC, LCN2, POR, ABCC2, SP1, BTG2, RB1, PLSCR1, CCNE1, CAV1, MAPK9, EGF, OCLN, MGP, PRL, GUCY1B1, FOSL1, NOX1, GCLC, MCM6, HPGD, CP,
LPAR1, STAT3, GSTP1, MAPKAPK2, CCNE2, CTSL, PBX2, NR2F2, MAPK10, ADRB2, DHFR, BIRC3, GPX1, AQP2, PRNP, EDNRA, PPARD, CD70, RPS6, FSHB, PTX3, FGF1, COLEC12, HSPA8, CAPN1,
MMP1, RAD51, JUNB, CD36, GAPDH, H2AX, BBC3, SELL, RETN, ABCC3, ADM, APOE, GJA1, ARHGEF3, NEDD9, VIM, XDH, EIF2A, CYP3A4, CCNG1, GSR, GH1, SMAD7, ASS1, CFLAR,
RRM2, PECAM1, SRXN1, BDKRB2, PLA2G2A, HSPA5, ABL1, CCNB1, DKK1, BAK1, ME1, MAOA, EIF4EBP1, ACO1, CDK4, CLDN1, CDH1, TNFSF10, HSPA1A, CNR1, IL16, SGK1, MCM4, BAG3, IL12A,
HGF, CTSB, ATF4, COL4A2, CDK5, UGT1A6, CPT1A, C3, FSTL1, CHI3L1, TF, GLDC, GHR, SPON1, EPAS1, SLCO2A1, SMAD2, PDE4B, RPS6KB1, SPON2, IL12B, AIFM1, COL1A2, OSBPL10, ATF3,
NPHS1, AMBP, USP18, CASP1, NOX4, UGT1A1, GFAP, IGFBP7, GRB10, SLC22A1, GOT1, CEBPA, MT1A, MBP, DNAJB1, INHBA, LUM, SLC16A3, RGS20, ITGB2, GCH1, SIRT1, SLC22A8, FKBP5, CTH,
SLC22A6, RSAD2, BMP4, FOXO3, POSTN, GPER1, IL3, MAP2K4, IGFBP5, ZFP36L1, NFAT5, MKI67, TNNI3, RELN, RFC3, CES2, IL12RB2, CD2AP, SEMA4D, TXN2, COL6A1, CCL20, CASP7, BCAT1, GUCY1A1,
S100A11, KCND3, SEPTIN4, TOP2A, GDF15, NFIB, ARG1, G6PD, AGTR2, RGS2, HCRT, PRKCE, CASP6, PRTN3, STMN1, VCAN, SDC2, SMAD3, RPS14, AQP4, RHOA, ID3, ZEB1, HELLS, MCL1,
SDC1, SEMA3B, ANXA5, SCD, TLR2, PPARGC1A, BIRC2, MAP2K2, KPNA2, PRC1, FGF7, STAR, COL18A1, TDRD7, ADA, ANGPTL4, RGS4, FCGR2B, GPM6A, CCND3, SLC31A2, CBR3, VWF, MGST1, FASN,
ADAM19, PPP1R15A, CYP3A5, WEE1, UGCG, RAD50, EMP1, SYT3, NR1I2, MYOF, PAX8, SMOC2, ST3GAL6, PLAC8, SELE, AKT2, MME, ATP1A3, ATF6, SORBS2, IKBKB, PCK1, TXN, IL11, CDC25A,
CCND2, XBP1, B4GALT1, HAVCR1, EZR, BST2, IL33R, PPP1R1B, H1-10, E2F1, NR1I3, SLC26A2, MARCKSL1, TGFBR1, ARRDC2, SAT1, SERPINH1, HADH, GSTO1, BSCL2, ID2, S100B, NCF2, CSF1, CLIP2,
GPT, PSAT1, MT3, CNTF, DPYSL3, DAXX, NPR1, TJP2, SRSF3, GULP1, CYP51A1, BRCA2, HSD17B4, VGF, PTGES, FABP4, ABHD2, BBOX1, ACO2, DNAJA1, MMP3, PPBP, COTL1, SLC11A2, HSP90AA1,
EIF3A, ASL, AK3, TGFBR3, TFAP2A, TMT1A, CCNG2, CDKN3, CXCL12, HSF1, THRSP, PTH1R, E2F3, TGFB1I1, NEFL, DIABLO, INS, CREB1, SLC15A1, MAP3K7, GSK3A, PLAU, CKB, GAD1, BHLHE40,
BASP1, IL2RA, TYMS, PLIN2, FOXO1, STAT5B, BCAR3, ATF2, C4B, ARL6IP5, KLK1, ACVR1B, SRGN, PCDH7, DCK, ARG2, TRPV1, NRP1, MCM2, UBE2C, SLC22A2, TP53I3, SHMT1, RAD23B, CCL4,
EIF2AK3, SLC40A1, PTN, FOXQ1, APOF, RBM34, FAM171A1, CXCL2, CBR1, IRF9, EPOR, KL, PDLIM7, GSTM2, SRC, ZFP36L2, TMSB4X, GSTA3, FGFR1, SLC2A3, NIFK, TK1, AQP1, AK1, SORT1,
RPS6KA1, IER5, GINS2, HMGCS2, MAP2K1, PTGIS, TUBA4A, BACH1, SLC2A1, PA2G4, SOD3, ABCB4, SPATA18, FDXR, TRAF2, P4HA1, LAPTM4B, CD59, MTUS1, BTG3, IL1R1, PDK4, PRDX2, CYP11A1, LDB2,
TAGLN3, TFF3, P2RX7, SRM, CPS1, PTEN, EEF1G, BARD1, PDGFA, MIF, BAD, CALB1, EPHA2, FABP2, NCOA3, KANK4, ZFPM2, APBA3, PDGFRB, BDKRB1, CASP2, HBEGF, PTPRC, OSMR, ANGPT1,
NDC80, HSPA9, ALOX15, HSD11B1, PDGFB

Gene list: Intestinal Diseases
Link: http://ctdbase.org/detail.go?type=disease&acc=MESH:D007410
